microRNA set: phosphoamidase activity (GO:0050187)
Species: Mus musculus
Database: miEAA, GO Annotations indirect mature

microRNAs (1):
mmu-miR-122-5p
